microRNA set: CCAGGCA
Species: Homo sapiens
Database: miEAA, miRBase Seed family mature

microRNAs (2):
hsa-miR-4645-5p, hsa-miR-4673
